Organism: Homo sapiens
Source: ChEA3 tissue library, circulatory
Content: genes co-expressed with the factor in samples of this tissue

Co-expressed genes (300):
CACTIN, AXIN1, CAPN15, HGS, ARHGAP39, ZNF316, PPAN-P2RY11, FBXL14, OGFR, LRRC14, ZNF205, CTDP1, TSSK5P, RNF31, ZNF598, GMEB2, IRF2BP1, ZNF653, RPTOR, DHX34, AOC2, SCRIB, SNAPC4, RHBDD3, LRSAM1,
PISD, ZNF787, AP5Z1, SPATA2L, MYBBP1A, ZNF777, UNC93B1, BRPF1, POLRMT, ZNF335, SGTA, ZNF837, GET4, DOHH, SLX9, ARMC5, ESS2, DHX37, RPUSD2, ZBTB42, TPRN, CEP170B, STRN4, ADPRS, INTS5,
RBCK1, CLUH, ELAC2, PHRF1, PLEKHM2, EPHA2, XAB2, GNB1L, TRMT1, E4F1, ZNF282, CCDC137, CFAP410, USP19, ZFP41, DGCR8, SLC66A1, LRWD1, PEX10, TSSC4, ZNF408, SOX15, ZNF628, SART1, NOC4L,
PRICKLE3, ZNF574, SIRT6, GAK, UBE2J2, ATP5MF-PTCD1, TMCO4, DNAJA3, MTCH1, ZNF768, FSD1, ZNF319, ESRRA, RPUSD1, ATG4B, TSNARE1, BCAN, PPAN, ZC3H3, VPS37D, ASB6, DUS3L, REXO4, NFKBIL1, DHX16,
CLASRP, DDX28, PEX14, SCO2, CBARP, CEP131, ZBTB48, DNAJC11, ANO7L1, KCTD13, RP11-250H24.2, NPHP4, SLC52A2, TRMT61A, ACTL10, KPTN, NDOR1, ZNF512B, TBL3, HIRA, TICAM1, FBXO17, FZR1, TNIP2, LRFN4,
NADK, C17orf100, RAPGEFL1, FARSA, FRS3, ENKD1, WDR81, DHX30, STX1A, MIIP, THOP1, C19orf47, FAM53A, KTI12, KLF16, SUPT5H, GNG3, KATNB1, MRPL38, NEURL4, TMEM86B, DAGLA, FLYWCH1, ABHD16B, AP5B1,
GOLGA8H, FBF1, AP3D1, SLC4A2, TMEM222, CEP164, SMG5, EDC4, ZNHIT2, PAOX, PHC2, APC2, ZNF707, DNAJC5, TAB1, FBXW5, SPOUT1, PLCH2, INTS1, SELENOO, RGS19, SLC9A5, INPP5E, METTL25B, WDR18,
AC068134.10, MAP3K10, AC005077.14, TMEM102, RANGAP1, SIRT7, ELMO3, SHISA5, PARS2, NELFB, DDX31, RCE1, SPINDOC, PES1, VAV2, ZNF446, OVCA2, YDJC, ZNF425, ARHGEF18, TRIM11, ARHGEF1, CPTP, PPP1R37, HEXIM2,
EHD1, RBM42, MCAT, GALE, THAP4, SLC25A1P5, SLC25A22, RP11-927P21.7, MED16, TRABD, ADAT3, GFER, GDF15, CARD9, ATG2A, BORCS8-MEF2B, R3HDM4, DUS1L, DDX49, PRR22, CCDC183, KLHL26, TAF6L, LTB4R2, PPP6R1,
MACROD1, CAPN10, AIMP2, WDR25, ALKBH4, PPCDC, RHBDL1, NLE1, TTLL11, PYY2, CMTR1, AMIGO3, MBD1, PPP1R26, IMPDH1, RNF126, MON1A, IGFALS, ZGLP1, TWNK, NPLOC4, B3GALT6, ASIC3, ATP13A1, TRIP6,
MYO1C, C1orf159, GPS1, KRT8P12, C11orf91, KCTD5, HYAL3, TMEM161A, ARTN, SPSB2, VPS37C, TMEM115, CXXC1, CDC34, PSMD3, TRIP10, BCL2L1, AAMP, PWWP2B, UPF1, DNASE1L2, LRRC45, TSSK6, VARS1, MRPL4,
WDR45B, ARMC6, AMH, PIEZO1, ANKRD23, NRF1, NLGN3, RNF40, POMT2, HPS6, BORCS6, TBKBP1, MUL1, TOP3B, RITA1, GRWD1, MIER2, TRAP1, C1orf35, OGFOD3, DAPK3, ZGPAT, RPS6KA4, HGFAC, SBNO2

Transcription factor: ZNF696 (zinc finger protein 696)
